Organism: Rattus norvegicus
Source: Reactome, Enrichment Map gene sets
Note: members projected from human orthologs

Genes (43):
- Araf (A-Raf proto-oncogene, serine/threonine kinase)
- Braf (B-Raf proto-oncogene, serine/threonine kinase)
- Brap (BRCA1 associated protein)
- Dusp1 (dual specificity phosphatase 1)
- Dusp10 (dual specificity phosphatase 10)
- Dusp16 (dual specificity phosphatase 16)
- Dusp2 (dual specificity phosphatase 2)
- Dusp4 (dual specificity phosphatase 4)
- Dusp5 (dual specificity phosphatase 5)
- Dusp6 (dual specificity phosphatase 6)
- Dusp7 (dual specificity phosphatase 7)
- Dusp8 (dual specificity phosphatase 8)
- Dusp9 (dual specificity phosphatase 9)
- Hras (HRas proto-oncogene, GTPase)
- Kras (KRAS proto-oncogene, GTPase)
- Ksr1 (kinase suppressor of ras 1)
- Map2k1 (mitogen activated protein kinase kinase 1)
- Map2k2 (mitogen activated protein kinase kinase 2)
- Mapk1 (mitogen activated protein kinase 1)
- Mapk12 (mitogen-activated protein kinase 12)
- Mapk3 (mitogen activated protein kinase 3)
- Mark3 (microtubule affinity regulating kinase 3)
- Nras (NRAS proto-oncogene, GTPase)
- Paqr3 (progestin and adipoQ receptor family member 3)
- Pebp1 (phosphatidylethanolamine binding protein 1)
- Ppp2ca (protein phosphatase 2 catalytic subunit alpha)
- Ppp2cb (protein phosphatase 2 catalytic subunit beta)
- Ppp2r1a (protein phosphatase 2 scaffold subunit A alpha)
- Ppp2r1b (protein phosphatase 2 scaffold subunit A beta)
- Ppp2r5a (protein phosphatase 2, regulatory subunit B', alpha)
- Ppp2r5b (protein phosphatase 2, regulatory subunit B', beta)
- Ppp2r5c (protein phosphatase 2, regulatory subunit B', gamma)
- Ppp2r5d (protein phosphatase 2, regulatory subunit B', delta)
- Ppp2r5e (protein phosphatase 2 regulatory subunit B', epsilon)
- Ppp5c (protein phosphatase 5, catalytic subunit)
- Ptpn3 (protein tyrosine phosphatase, non-receptor type 3)
- Ptpn7 (protein tyrosine phosphatase, non-receptor type 7)
- Raf1 (Raf-1 proto-oncogene, serine/threonine kinase)
- Rps27a (ribosomal protein S27a)
- Ubb (ubiquitin B)
- Ubbl1 (ubiquitin B like 1)
- Ubc (ubiquitin C)
- Ywhab (tyrosine 3-monooxygenase/tryptophan 5-monooxygenase activation protein, beta)

Pathway: Negative regulation of MAPK pathway
Identifier: 10186555
